Gene set: Cowpox virus CPXV093 protein (gene: CPXV093 CDS)
Species: Homo sapiens
Database: Enrichr library Virus-Host PPI P-HIPSTer 2020
Set type: human proteins that interact, or are predicted to interact, with a virus or viral protein
Resource: http://phipster.org/

Genes (42):
- MSN (moesin)
- PSMD1 (proteasome 26S subunit, non-ATPase 1)
- YWHAB (tyrosine 3-monooxygenase/tryptophan 5-monooxygenase activation protein beta)
- YWHAH (tyrosine 3-monooxygenase/tryptophan 5-monooxygenase activation protein eta)
- UBD (ubiquitin like modifier D)
- YWHAG (tyrosine 3-monooxygenase/tryptophan 5-monooxygenase activation protein gamma)
- POLR2C (RNA polymerase II subunit C)
- PPARG (peroxisome proliferator activated receptor gamma)
- YWHAE (tyrosine 3-monooxygenase/tryptophan 5-monooxygenase activation protein epsilon)
- ESR1 (estrogen receptor 1)
- POLR3B (RNA polymerase III subunit B)
- NR1H4 (nuclear receptor subfamily 1 group H member 4)
- RAD23B (RAD23 nucleotide excision repair protein B)
- POLR1C (RNA polymerase I and III subunit C)
- SQSTM1 (sequestosome 1)
- CUL1 (cullin 1)
- POLR2B (RNA polymerase II subunit B)
- POLR2J2 (RNA polymerase II subunit J2)
- BAG3 (BAG cochaperone 3)
- RARA (retinoic acid receptor alpha)
- YWHAQ (tyrosine 3-monooxygenase/tryptophan 5-monooxygenase activation protein theta)
- NPM1 (nucleophosmin 1)
- VARS1 (valyl-tRNA synthetase 1)
- YWHAZ (tyrosine 3-monooxygenase/tryptophan 5-monooxygenase activation protein zeta)
- TARS1 (threonyl-tRNA synthetase 1)
- SFN (stratifin)
- RXRA (retinoid X receptor alpha)
- APP (amyloid beta precursor protein)
- CDK2 (cyclin dependent kinase 2)
- ATM (ATM serine/threonine kinase)
- STAT3 (signal transducer and activator of transcription 3)
- NR4A1 (nuclear receptor subfamily 4 group A member 1)
- THRA (thyroid hormone receptor alpha)
- STAT1 (signal transducer and activator of transcription 1)
- CUL3 (cullin 3)
- HSPA4 (heat shock protein family A (Hsp70) member 4)
- HDAC1 (histone deacetylase 1)
- EP300 (EP300 lysine acetyltransferase)
- POLR2J (RNA polymerase II subunit J)
- UBC (ubiquitin C)
- PPARA (peroxisome proliferator activated receptor alpha)
- FN1 (fibronectin 1)
